Organism: Mus musculus
Source: Gene Ontology annotations
Aspect: biological process
Evidence codes: IEA electronic annotation; IMP mutant phenotype; ISO sequence orthology; ISS sequence or structural similarity

Genes annotated directly (4):
- Slc30a1 (solute carrier family 30 (zinc transporter), member 1): involved in, ISS; ISO; IEA
- Slc30a2 (solute carrier family 30 (zinc transporter), member 2): involved in, ISO
- Slc30a4 (solute carrier family 30 (zinc transporter), member 4): acts upstream of or within, IMP (has target end location mammary gland milk) PMID:1588438
- Tmem163 (transmembrane protein 163): involved in, ISS; IEA; ISO

GO term: zinc export across plasma membrane
The directed movement of zinc ions from a cell, into the extracellular region.
Identifier: GO:0140882
Synonyms: zinc ion export from cell
Parent terms: is a zinc ion transmembrane transport; is a export across plasma membrane
